Organism: Homo sapiens
Source: Harmonizome dataset NURSA Protein Complexes
Set type: protein complex
Association: protein-protein complex associations by identification of protein in complex recovered using IP-MS
Measurement: protein complex by immuno-precipitation followed by mass spectrometry

Genes (57):
TUBA3E, HSPA1L, HSPA5, CCT2, PGK1, HSPB1, FUS, TKT, DCD, C4B, TUBB, RARS1, NUCLEOLIN, GAPDH, RPS25, EIF5A, LARS1, ALDOA, P4HB, PARK7, NR2C1, TRIM21, NPM1, PFN1, CCT8,
RCC2, TUBB4B, HSPA8, EEF1A1, ENO1, NR2C2, SERPINB6, C4A, GPI, DAZAP1, ACTB, HSPA1B, HSP90AA1, P4HA2, MYO18B, PPIA, PCBP1, ALPI, LDHA, HSP90AB1, NADK2, HNRNPA1, HNRNPK, PKM, PDZD2,
HSPA1A, TOP2A, HNRNPA2B1, PTBP1, EEF2, DSG1, TUBA1C

Set: SC-9087 (NR2C1)
